DYRK1A (Homo sapiens): relations recorded in curated interaction databases

DYRK1A interacts with AARSD1 (BioGRID) [PMID 31024071]; ABCA2 (IntAct) [PMID 35914814]; ABCD3 (IntAct/BioGRID) [PMID 23602568]; ABCE1 (BioGRID) [PMID 30979931]; ABCF2 (BioGRID) [PMID 31024071]; ABHD12 (IntAct) [PMID 35914814]; ABRAXAS1 (BioGRID) [PMID 31024071]; ACAT1 (BioGRID) [PMID 30773093]; ACTR1A (BioGRID) [PMID 30773093]; ADAM19 (IntAct) [PMID 35914814]; ADAM22 (IntAct) [PMID 35914814]; ADAM23 (IntAct) [PMID 35914814]; ADAM9 (IntAct) [PMID 35914814]; ADAMTS1 (IntAct) [PMID 35914814]; ADAMTS9 (IntAct) [PMID 35914814]; AFF1 (BioGRID) [PMID 31024071]; AFG2A (BioGRID) [PMID 31024071]; AGAP1 (IntAct) [PMID 35914814]; AHCY (BioGRID) [PMID 30773093]; AHNAK (BioGRID) [PMID 30979931]; AHNAK2 (BioGRID) [PMID 30979931]; AKAP11 (BioGRID) [PMID 30773093]; AKR1A1 (BioGRID) [PMID 31024071]; AKR1C2 (BioGRID) [PMID 30773093]; AKT2 (BioGRID) [PMID 35831314].
DYRK1A interacts with ALDH18A1 (BioGRID) [PMID 30773093]; ALDH9A1 (BioGRID) [PMID 31024071]; AMPH (BioGRID) [PMID 16733250]; ANAPC1 (BioGRID) [PMID 31024071]; ANAPC16 (BioGRID) [PMID 31024071]; ANAPC2 (BioGRID) [PMID 31024071]; ANAPC4 (BioGRID) [PMID 31024071]; ANAPC5 (BioGRID) [PMID 31024071]; ANKHD1 (BioGRID) [PMID 31024071]; ANLN (BioGRID) [PMID 30979931]; AP2A1 (BioGRID) [PMID 30773093]; AP2B1 (BioGRID) [PMID 30979931]; AP3B1 (BioGRID) [PMID 31024071]; APP (BioGRID) [PMID 21832049]; ARHGEF17 (BioGRID) [PMID 30773093]; ARPC5L (BioGRID) [PMID 30773093]; ASPH (BioGRID) [PMID 30773093]; ASTN2 (IntAct) [PMID 35914814]; ATAD3B (IntAct/BioGRID) [PMID 32707033]; ATRN (IntAct) [PMID 35914814]; ATRNL1 (IntAct) [PMID 35914814]; B4GALT2 (BioGRID) [PMID 33961781]; BABAM2 (BioGRID) [PMID 31024071]; BARD1 (BioGRID) [PMID 22990118]; BCAP31 (BioGRID) [PMID 31024071].
DYRK1A interacts with BDP1 (BioGRID) [PMID 31024071]; BICD2 (BioGRID) [PMID 31024071]; BRCA1 (BioGRID) [PMID 26831064]; BTRC (BioGRID) [PMID 27807027]; BUB1B (BioGRID) [PMID 31024071]; C10orf71 (IntAct/BioGRID) [PMID 28514442, 33961781]; C1orf226 (BioGRID) [PMID 31024071]; C9orf163 (BioGRID) [PMID 33961781]; CACHD1 (IntAct) [PMID 35914814]; CALD1 (BioGRID) [PMID 30979931]; CAMK2D (BioGRID) [PMID 30979931]; CAMKK2 (BioGRID) [PMID 31024071]; CAMSAP1 (BioGRID) [PMID 31024071]; CAMSAP2 (BioGRID) [PMID 31024071]; CAPN2 (BioGRID) [PMID 30979931, 31024071]; CAPZB (BioGRID) [PMID 30979931]; CAT (BioGRID) [PMID 31024071]; CAVIN1 (BioGRID) [PMID 30773093, 30979931]; CBX6 (BioGRID) [PMID 33961781]; CCDC124 (BioGRID) [PMID 31024071]; CCDC15 (BioGRID) [PMID 30979931]; CCDC8 (IntAct/BioGRID) [PMID 23602568]; CCDC97 (BioGRID) [PMID 31024071]; CCN1 (IntAct) [PMID 35914814]; CCNA2 (IntAct/BioGRID) [PMID 23602568].
DYRK1A interacts with CCND3 (BioGRID) [PMID 30773093]; CCNL2 (BioGRID) [PMID 14623875]; CCT5 (BioGRID) [PMID 30773093]; CDC23 (BioGRID) [PMID 31024071]; CDC27 (BioGRID) [PMID 31024071]; CDK18 (BioGRID) [PMID 30773093]; CENPF (BioGRID) [PMID 30979931]; CEP131 (BioGRID) [PMID 30979931]; CEP55 (BioGRID) [PMID 30979931]; CEP70 (IntAct) [PMID 35914814]; CFH (IntAct) [PMID 35914814]; CFL2 (BioGRID) [PMID 31024071]; CIC (BioGRID) [PMID 29844126]; CIT (BioGRID) [PMID 30979931]; CKAP5 (IntAct) [PMID 35914814]; CLASRP (BioGRID) [PMID 14623875]; CLEC16A (BioGRID) [PMID 36538041]; CLTA (BioGRID) [PMID 35271311]; CLTB (BioGRID) [PMID 30979931]; CLTC (IntAct/BioGRID) [PMID 19722700, 35914814]; CLU (IntAct) [PMID 35914814]; CNBP (BioGRID) [PMID 31024071]; CNN2 (BioGRID) [PMID 30979931]; CNOT1 (BioGRID) [PMID 30773093]; CNOT10 (BioGRID) [PMID 30773093].
DYRK1A interacts with CNOT11 (BioGRID) [PMID 30773093]; CNOT2 (BioGRID) [PMID 30773093]; CNOT3 (BioGRID) [PMID 30773093]; CNOT7 (BioGRID) [PMID 30773093]; CNOT9 (BioGRID) [PMID 30773093]; CPLX1 (HPRD) [PMID 14623875]; CREB1 (BIND/HPRD) [PMID 15694837]; CREBBP (IntAct/BioGRID) [PMID 23602568, 30137413]; CRIM1 (IntAct) [PMID 35914814]; CTBP1 (IntAct/BioGRID) [PMID 26186194, 35016035]; CTNNA1 (IntAct) [PMID 35914814]; CTNND1 (BioGRID) [PMID 30979931]; CTTNBP2NL (BioGRID) [PMID 31024071]; CUL3 (BioGRID) [PMID 35563538]; CYLD (IntAct) [PMID 35914814]; DBN1 (BioGRID) [PMID 30979931]; DBNL (BioGRID) [PMID 30979931]; DCAF5 (IntAct) [PMID 35914814]; DCAF7 (IntAct/BioGRID) [PMID 14593110, 20940704, 21777625, 23602568, 25342745, 27173435 and 12 more]; DCHS1 (IntAct/BioGRID) [PMID 26949739]; DCHS2 (IntAct) [PMID 35914814]; DCPS (BioGRID) [PMID 31024071]; DCTD (IntAct) [PMID 35914814]; DCTN2 (BioGRID) [PMID 30773093]; DDHD2 (BioGRID) [PMID 31024071].
DYRK1A interacts with DENND11 (BioGRID) [PMID 36736316]; DKK3 (IntAct) [PMID 35914814]; DLG5 (BioGRID) [PMID 30979931]; DLGAP5 (BioGRID) [PMID 30979931]; DNAJB11 (BioGRID) [PMID 30773093]; DNAJC7 (BioGRID) [PMID 31024071]; DNM1 (IntAct/BioGRID) [PMID 11877424, 19722700, 35914814]; DNM3 (IntAct) [PMID 35914814]; DOCK6 (BioGRID) [PMID 30773093]; DOCK7 (BioGRID) [PMID 30979931]; DPYSL2 (BioGRID) [PMID 30979931, 31024071]; DPYSL3 (BioGRID) [PMID 30979931]; DROSHA (IntAct) [PMID 35914814]; DSCAM (IntAct) [PMID 35914814]; DSCAML1 (IntAct) [PMID 35914814]; DVL3 (IntAct) [PMID 35914814]; DYNLL1 (IntAct/BioGRID) [PMID 23602568, 33961781, 35271311, 35914814]; DYNLL2 (IntAct/BioGRID) [PMID 23602568, 30773093, 33961781, 35271311]; EAF1 (BioGRID) [PMID 31024071]; EEF1G (IntAct/BioGRID) [PMID 26949739]; EFEMP1 (IntAct) [PMID 35914814]; EFEMP2 (IntAct) [PMID 35914814]; EGLN2 (BioGRID) [PMID 26735018]; EGLN3 (BioGRID) [PMID 26972000]; EIF2B5 (BioGRID) [PMID 11311121].
DYRK1A interacts with EIF4B (BioGRID) [PMID 30979931]; EIF4G1 (BioGRID) [PMID 30979931]; EIF4G3 (BioGRID) [PMID 30979931]; ELAVL1 (BioGRID) [PMID 19322201]; ELP2 (BioGRID) [PMID 31024071]; ENAH (BioGRID) [PMID 30773093]; ENPP2 (IntAct) [PMID 35914814]; EP300 (IntAct/BioGRID) [PMID 23602568, 30137413, 35914814]; EPS15 (BioGRID) [PMID 31024071]; ERBB3 (IntAct) [PMID 35914814]; ERC1 (IntAct/BioGRID) [PMID 31024071, 35914814]; ERCC5 (BioGRID) [PMID 31024071]; ESR1 (IntAct/BioGRID) [PMID 31527615]; ESR2 (BioGRID) [PMID 29509190]; EVPL (BioGRID) [PMID 30979931]; EXOSC1 (BioGRID) [PMID 31024071]; FAM117A (IntAct/BioGRID) [PMID 23602568, 30773093]; FAM117B (IntAct/BioGRID) [PMID 23602568, 28514442, 30773093, 31024071, 33961781, 35271311]; FAM53B (BioGRID) [PMID 30773093]; FAM53C (IntAct/BioGRID) [PMID 23602568, 26186194, 28514442, 30773093, 30979931, 31024071 and 2 more]; FANCD2OS (BioGRID) [PMID 33961781]; FBLN5 (BioGRID) [PMID 33961781]; FBN1 (IntAct) [PMID 35914814]; FBXW7 (BioGRID) [PMID 33658012]; FERMT2 (BioGRID) [PMID 30979931].
DYRK1A interacts with FEZ1 (IntAct) [PMID 35914814]; FHL2 (BioGRID) [PMID 31024071]; FLNC (BioGRID) [PMID 30773093]; FN1 (BioGRID) [PMID 31024071]; FNTA (IntAct/BioGRID) [PMID 23602568, 24981860, 30773093, 33961781]; FNTB (IntAct/BioGRID) [PMID 23602568, 26186194, 28514442, 33961781]; FOXD4L6 (BioGRID) [PMID 33961781]; FOXO1 (HPRD) [PMID 11311120]; FOXR2 (IntAct/BioGRID) [PMID 25609649]; FTMT (BioGRID) [PMID 30979931]; FZR1 (BioGRID) [PMID 31024071]; G6PD (BioGRID) [PMID 30773093]; GARRE1 (BioGRID) [PMID 29395067]; GBF1 (BioGRID) [PMID 31024071]; GEMIN8 (IntAct) [PMID 35914814]; GLCCI1 (IntAct/BioGRID) [PMID 23602568, 26949739, 30773093, 30979931, 31024071]; GLI1 (HPRD) [PMID 12138125]; GLUL (BioGRID) [PMID 30979931]; GOLGA2 (BioGRID) [PMID 30979931]; GOLGB1 (BioGRID) [PMID 30979931]; GPR37L1 (IntAct) [PMID 35914814]; GTF2H1 (BioGRID) [PMID 36736316]; GYS1 (BioGRID) [PMID 30773093]; H1-0 (BioGRID) [PMID 30979931]; H1-10 (BioGRID) [PMID 30773093].
DYRK1A interacts with H2AC25 (BioGRID) [PMID 30773093]; H2AX (BioGRID) [PMID 30979931]; H2BC3 (BioGRID) [PMID 10644696]; H3C1 (BioGRID) [PMID 10644696]; H3C10 (BioGRID) [PMID 10644696]; H3C11 (BioGRID) [PMID 10644696]; H3C12 (BioGRID) [PMID 10644696]; H3C2 (BioGRID) [PMID 10644696]; H3C3 (BioGRID) [PMID 10644696]; H3C4 (BioGRID) [PMID 10644696]; H3C6 (BioGRID) [PMID 10644696]; H3C7 (BioGRID) [PMID 10644696]; H3C8 (BioGRID) [PMID 10644696]; H4C1 (BioGRID) [PMID 10644696]; H4C11 (BioGRID) [PMID 10644696]; H4C12 (BioGRID) [PMID 10644696]; H4C13 (BioGRID) [PMID 10644696]; H4C14 (BioGRID) [PMID 10644696]; H4C15 (BioGRID) [PMID 10644696]; H4C16 (BioGRID) [PMID 10644696]; H4C2 (BioGRID) [PMID 10644696]; H4C3 (BioGRID) [PMID 10644696]; H4C4 (BioGRID) [PMID 10644696]; H4C5 (BioGRID) [PMID 10644696]; H4C6 (BioGRID) [PMID 10644696].
DYRK1A interacts with H4C8 (BioGRID) [PMID 10644696]; H4C9 (BioGRID) [PMID 10644696]; HAUS2 (BioGRID) [PMID 31024071]; HAUS8 (BioGRID) [PMID 30979931]; HEXIM1 (BioGRID) [PMID 30979931]; HIPK2 (IntAct/BioGRID) [PMID 20940704]; HMG20A (IntAct) [PMID 35914814]; HNRNPH1 (BioGRID) [PMID 26760575]; HNRNPUL1 (BioGRID) [PMID 30773093]; HRNR (BioGRID) [PMID 30979931]; HSBP1 (BioGRID) [PMID 30979931]; HSPB8 (BioGRID) [PMID 30979931]; HTRA4 (IntAct/BioGRID) [PMID 31470122]; HUWE1 (BioGRID) [PMID 31024071]; ICE1 (BioGRID) [PMID 30773093]; ICE2 (BioGRID) [PMID 30773093]; ID2 (BioGRID) [PMID 26735018]; IGF2BP3 (BioGRID) [PMID 30773093]; IKBIP (BioGRID) [PMID 30979931]; IRS1 (BioGRID) [PMID 30773093]; ISG15 (BioGRID) [PMID 16009940]; ITGB4 (BioGRID) [PMID 30979931]; ITGB8 (IntAct) [PMID 35914814]; JCAD (IntAct/BioGRID) [PMID 30773093, 35914814]; JPT2 (BioGRID) [PMID 30979931].
DYRK1A interacts with KANK2 (BioGRID) [PMID 30979931]; KIAA0232 (IntAct/BioGRID) [PMID 23602568, 30773093]; KIAA1217 (BioGRID) [PMID 30979931]; KIF14 (BioGRID) [PMID 30979931, 31586073]; KIF1A (IntAct) [PMID 35914814]; KIF20A (BioGRID) [PMID 30979931]; KIF23 (BioGRID) [PMID 30979931]; KIF24 (BioGRID) [PMID 33961781]; KMT2D (BioGRID) [PMID 31024071]; KNDC1 (BioGRID) [PMID 33961781]; KPNA4 (IntAct) [PMID 35914814]; KPNA6 (IntAct) [PMID 35914814]; KPNB1 (BioGRID) [PMID 30773093]; KPRP (IntAct/BioGRID) [PMID 32296183]; KRI1 (BioGRID) [PMID 31024071]; LAMB1 (IntAct) [PMID 35914814]; LATS2 (BioGRID) [PMID 21498571]; LEO1 (IntAct) [PMID 35914814]; LGALS1 (BioGRID) [PMID 30979931]; LIG1 (BioGRID) [PMID 31024071]; LIMCH1 (BioGRID) [PMID 30979931]; LIN52 (BioGRID) [PMID 21498571, 30206359, 30773093]; LIPH (BioGRID) [PMID 26186194]; LMO3 (IntAct) [PMID 35914814]; LNPEP (BioGRID) [PMID 31024071].
DYRK1A interacts with LPIN1 (BioGRID) [PMID 30773093]; LPIN2 (BioGRID) [PMID 33961781]; LPIN3 (BioGRID) [PMID 33961781]; LPP (BioGRID) [PMID 30979931]; LRBA (BioGRID) [PMID 31024071]; LRCH1 (BioGRID) [PMID 30773093]; LRCH3 (IntAct/BioGRID) [PMID 28514442, 30773093, 33961781]; LRP1B (IntAct) [PMID 35914814]; LRP2 (IntAct) [PMID 35914814]; LRP4 (IntAct) [PMID 35914814]; LRRC47 (BioGRID) [PMID 31024071]; LRRFIP2 (BioGRID) [PMID 30773093]; LTBP3 (IntAct) [PMID 35914814]; LUZP1 (BioGRID) [PMID 30979931]; LYAR (BioGRID) [PMID 30979931]; LZTS1 (BioGRID) [PMID 30773093]; LZTS2 (IntAct/BioGRID) [PMID 23602568, 26186194, 26949739, 28514442, 29395067, 30773093 and 2 more]; LZTS3 (IntAct/BioGRID) [PMID 26949739, 30773093, 33961781]; MAGEH1 (IntAct) [PMID 35914814]; MAP1B (BioGRID) [PMID 30979931]; MAP3K1 (IntAct/BioGRID) [PMID 20940704]; MAP3K5 (BioGRID) [PMID 22110360]; MAPT (BioGRID) [PMID 11311121, 17906291]; MCCC1 (BioGRID) [PMID 30979931]; MDM2 (BioGRID) [PMID 30910997].
DYRK1A interacts with MED18 (BioGRID) [PMID 31024071]; MED23 (IntAct/BioGRID) [PMID 25281560]; MEGF9 (IntAct) [PMID 35914814]; MFAP1 (BioGRID) [PMID 24981860]; MIGA1 (IntAct) [PMID 35914814]; MKI67 (BioGRID) [PMID 30979931]; MLLT3 (BioGRID) [PMID 31024071]; MOV10 (BioGRID) [PMID 22658674, 30773093]; MPRIP (BioGRID) [PMID 30979931]; MTA1 (IntAct) [PMID 35914814]; MTA3 (IntAct) [PMID 35914814]; MYCBP2 (IntAct) [PMID 35914814]; MYH11 (BioGRID) [PMID 30979931]; MYH6 (BioGRID) [PMID 30979931]; MYL12A (BioGRID) [PMID 30979931]; MYL9 (BioGRID) [PMID 30979931]; MYO10 (BioGRID) [PMID 30979931]; MYO1C (BioGRID) [PMID 30979931]; MYO1E (BioGRID) [PMID 30979931]; MYT1L (IntAct) [PMID 35914814]; NAP1L1 (IntAct) [PMID 35914814]; NCAPH2 (IntAct) [PMID 35914814]; NCOR2 (BioGRID) [PMID 30979931]; NECAB3 (IntAct) [PMID 35914814]; NELL1 (IntAct) [PMID 35914814].
DYRK1A interacts with NELL2 (IntAct) [PMID 35914814]; NF1 (BioGRID) [PMID 31024071]; NINL (BioGRID) [PMID 28718761]; NOS1AP (BioGRID) [PMID 31024071]; NOTCH2 (BioGRID) [PMID 31024071]; NPC1 (IntAct) [PMID 35914814]; NPM1 (BioGRID) [PMID 30773093]; NSUN2 (BioGRID) [PMID 31024071]; NTMT1 (BioGRID) [PMID 31024071]; NTPCR (BioGRID) [PMID 30773093]; NTRK1 (BioGRID) [PMID 25921289]; NUCB1 (IntAct) [PMID 35914814]; NUDT1 (BioGRID) [PMID 30773093]; NUP107 (IntAct/BioGRID) [PMID 26949739]; NUP153 (BioGRID) [PMID 30979931]; NUP155 (BioGRID) [PMID 30773093]; NUP214 (IntAct/BioGRID) [PMID 26949739]; NUP35 (BioGRID) [PMID 31024071]; NUP88 (BioGRID) [PMID 30979931]; NUP98 (IntAct/BioGRID) [PMID 26949739]; NXF1 (BioGRID) [PMID 22658674]; NXF2 (IntAct/BioGRID) [PMID 28514442, 33961781]; NXF2B (IntAct/BioGRID) [PMID 28514442, 33961781]; OBSL1 (BioGRID) [PMID 30773093]; OGT (BioGRID) [PMID 30979931].
DYRK1A interacts with OPA1 (BioGRID) [PMID 30773093]; OSBPL1A (IntAct) [PMID 35914814]; PABIR2 (BioGRID) [PMID 33961781]; PALLD (BioGRID) [PMID 30979931]; PARN (BioGRID) [PMID 31024071]; PAWR (BioGRID) [PMID 30979931]; PCMT1 (BioGRID) [PMID 30773093]; PCNT (BioGRID) [PMID 30979931]; PCSK6 (IntAct) [PMID 35914814]; PCYT1A (BioGRID) [PMID 31024071]; PDLIM5 (BioGRID) [PMID 30773093, 30979931]; PDLIM7 (BioGRID) [PMID 30979931]; PDXK (BioGRID) [PMID 30773093]; PEA15 (BioGRID) [PMID 24710276]; PEX19 (BioGRID) [PMID 31024071]; PFKP (BioGRID) [PMID 30773093]; PGAM5 (BioGRID) [PMID 30773093]; PHB2 (BioGRID) [PMID 31024071]; PHF6 (BioGRID) [PMID 31024071]; PHYHIP (BIND/HPRD) [PMID 15694837]; PICALM (BioGRID) [PMID 30773093]; PJA1 (IntAct) [PMID 35914814]; PLAUR (IntAct) [PMID 35914814]; PLBD2 (BioGRID) [PMID 31024071]; PLEKHA4 (BioGRID) [PMID 31091453].
DYRK1A interacts with PLEKHA5 (BioGRID) [PMID 30773093]; PLK1 (IntAct/BioGRID) [PMID 32707033]; PLP1 (IntAct) [PMID 35914814]; PLS3 (BioGRID) [PMID 30979931]; PNISR (IntAct) [PMID 35914814]; POM121 (IntAct/BioGRID) [PMID 26949739]; POM121C (BioGRID) [PMID 26949739]; PPFIA1 (BioGRID) [PMID 30979931]; PPL (BioGRID) [PMID 30979931]; PPM1G (BioGRID) [PMID 31024071]; PPP1CC (BioGRID) [PMID 30344098]; PPP1R12A (BioGRID) [PMID 30979931]; PPP1R18 (BioGRID) [PMID 30979931]; PPP1R2 (BioGRID) [PMID 31024071]; PPP1R3F (IntAct/BioGRID) [PMID 23602568, 30773093]; PPP4R2 (BioGRID) [PMID 31024071]; PPP6R1 (BioGRID) [PMID 31024071]; PRDM4 (IntAct) [PMID 35914814]; PRKACA (IntAct/BioGRID) [PMID 23455922, 30773093]; PRKACB (IntAct/BioGRID) [PMID 23455922, 28514442, 30773093, 32707033, 33961781]; PRKAR1A (IntAct/BioGRID) [PMID 23602568, 30773093, 33961781]; PRKAR1B (BioGRID) [PMID 33961781]; PRKAR2A (BioGRID) [PMID 30979931]; PRKN (BioGRID) [PMID 25963095]; PRMT5 (BioGRID) [PMID 30773093].
DYRK1A interacts with PSAP (IntAct) [PMID 35914814]; PSMD5 (BioGRID) [PMID 31024071]; PTCHD1 (IntAct) [PMID 36769003]; PTGES3L-AARSD1 (BioGRID) [PMID 31024071]; PTOV1 (BioGRID) [PMID 34654719]; PYCR3 (BioGRID) [PMID 30773093]; RACGAP1 (BioGRID) [PMID 30979931]; RAD18 (BioGRID) [PMID 31024071]; RAD54L2 (BioGRID) [PMID 26412716, 30137413, 30773093, 33961781, 34117217]; RAI14 (BioGRID) [PMID 30979931]; RALBP1 (IntAct) [PMID 35914814]; RALGAPA1 (BioGRID) [PMID 31024071]; RAPGEF2 (IntAct) [PMID 35914814]; RARA (BioGRID) [PMID 30773093]; RB1 (IntAct/BioGRID) [PMID 23602568, 30137413, 32707033]; RBL1 (IntAct/BioGRID) [PMID 23602568, 32707033]; RBL2 (IntAct/BioGRID) [PMID 23602568]; RBM10 (BioGRID) [PMID 30773093]; RBM39 (BioGRID) [PMID 30773093]; RCN2 (BioGRID) [PMID 30979931]; RECK (IntAct) [PMID 35914814]; RFPL2 (IntAct/BioGRID) [PMID 26186194, 28514442]; RFX7 (BioGRID) [PMID 30773093, 31024071]; RNF169 (IntAct/BioGRID) [PMID 23602568, 26949739, 28325877, 30104380, 30773093, 30979931 and 2 more]; RNF216 (IntAct) [PMID 35914814].
DYRK1A interacts with RNF220 (IntAct) [PMID 35914814]; RNF4 (BioGRID) [PMID 29180619]; RPL10A (BioGRID) [PMID 30773093]; RPL13 (BioGRID) [PMID 30773093]; RPS24 (BioGRID) [PMID 30773093]; RPS26 (BioGRID) [PMID 30773093]; RRM1 (BioGRID) [PMID 31024071]; RRM2 (BioGRID) [PMID 31024071]; RSBN1L (IntAct) [PMID 35914814]; RTRAF (BioGRID) [PMID 30773093]; S100A10 (BioGRID) [PMID 30979931]; SAFB2 (BioGRID) [PMID 30979931]; SCRIB (IntAct/BioGRID) [PMID 31024071, 35914814]; SDCBP (BioGRID) [PMID 30979931]; SEC16A (IntAct/BioGRID) [PMID 26949739, 30773093]; SEC23A (BioGRID) [PMID 30979931]; SEC24C (BioGRID) [PMID 30979931]; SEPTIN11 (BioGRID) [PMID 30979931]; SEPTIN9 (BioGRID) [PMID 30979931]; SF3B1 (HPRD) [PMID 16512921]; SFN (IntAct/BioGRID) [PMID 15778465]; SFPQ (BioGRID) [PMID 30773093]; SFXN3 (BioGRID) [PMID 30773093]; SH3GL2 (BioGRID) [PMID 19722700]; SHROOM1 (BioGRID) [PMID 30773093].
DYRK1A interacts with SIPA1L1 (IntAct/BioGRID) [PMID 23602568, 30773093]; SIPA1L2 (BioGRID) [PMID 30773093]; SIPA1L3 (BioGRID) [PMID 30773093]; SIRT1 (IntAct) [PMID 20167603]; SIRT6 (BioGRID) [PMID 34244565]; SKIC3 (BioGRID) [PMID 30773093]; SKIC8 (BioGRID) [PMID 30773093]; SLC16A11 (IntAct) [PMID 28666119]; SLC1A5 (BioGRID) [PMID 30773093]; SLC25A1 (BioGRID) [PMID 30773093]; SLC38A10 (BioGRID) [PMID 31024071]; SMAD2 (IntAct/BioGRID) [PMID 30773093, 35914814]; SMAD3 (IntAct/BioGRID) [PMID 18729074]; SNCA (BioGRID) [PMID 16959772]; SNED1 (BioGRID) [PMID 30979931]; SNRNP70 (IntAct) [PMID 35914814]; SNX18 (BioGRID) [PMID 30773093]; SPATS2L (BioGRID) [PMID 30979931]; SPRED1 (IntAct) [PMID 35914814]; SPRED2 (IntAct) [PMID 35914814]; SPRY2 (IntAct) [PMID 35914814]; SPTAN1 (BioGRID) [PMID 30979931]; SPTBN1 (IntAct/BioGRID) [PMID 30979931, 35914814]; SQSTM1 (BioGRID) [PMID 30979931]; SRPK1 (BioGRID) [PMID 31024071].
DYRK1A interacts with SRPK2 (IntAct) [PMID 35914814]; SRSF1 (BioGRID) [PMID 14623875, 34316707]; SRSF10 (BioGRID) [PMID 34316707]; SRSF3 (BioGRID) [PMID 30773093]; SRSF4 (BioGRID) [PMID 14623875]; SRSF5 (BioGRID) [PMID 14623875]; SRSF7 (BioGRID) [PMID 30773093]; STAB1 (IntAct) [PMID 35914814]; SULF1 (IntAct) [PMID 35914814]; SUPT20H (BioGRID) [PMID 31024071]; SUPT7L (BioGRID) [PMID 31024071]; TANC1 (BioGRID) [PMID 31024071]; TARDBP (BioGRID) [PMID 30773093]; TBC1D2 (BioGRID) [PMID 30979931]; TBC1D7 (BioGRID) [PMID 28561026, 30773093]; TBP (IntAct/BioGRID) [PMID 26496610]; TCOF1 (BioGRID) [PMID 30773093]; TES (BioGRID) [PMID 30979931]; TGM2 (BioGRID) [PMID 30979931, 31024071]; THBS1 (IntAct) [PMID 35914814]; TIMELESS (BioGRID) [PMID 31024071]; TJP2 (BioGRID) [PMID 30979931]; TMEFF1 (IntAct) [PMID 35914814]; TMEM59 (IntAct) [PMID 35914814]; TMOD2 (BioGRID) [PMID 30773093].
DYRK1A interacts with TMOD3 (BioGRID) [PMID 30979931]; TNFRSF25 (IntAct) [PMID 35914814]; TNKS1BP1 (BioGRID) [PMID 30773093, 30979931]; TNS2 (BioGRID) [PMID 30979931]; TOLLIP (BioGRID) [PMID 30773093]; TOMM34 (BioGRID) [PMID 31024071]; TONSL (BioGRID) [PMID 31024071]; TOP3B (BioGRID) [PMID 35748872]; TPM1 (BioGRID) [PMID 30773093, 30979931]; TPM2 (BioGRID) [PMID 30979931]; TPM4 (BioGRID) [PMID 30979931]; TPR (BioGRID) [PMID 30979931]; TPX2 (BioGRID) [PMID 30979931]; TRAF2 (IntAct/BioGRID) [PMID 30561431, 30773093, 34117217, 35914814]; TRAF3 (IntAct/BioGRID) [PMID 22792062, 34255829, 34591642]; TRIM21 (BioGRID) [PMID 30979931]; TRIM25 (BioGRID) [PMID 29117863]; TRIM56 (BioGRID) [PMID 31024071]; TRIM66 (IntAct) [PMID 35914814]; TRIM67 (BioGRID) [PMID 36215168]; TRIOBP (BioGRID) [PMID 30979931]; TRIP12 (BioGRID) [PMID 31024071]; TRMT61B (IntAct/BioGRID) [PMID 26949739, 31024071]; TROAP (IntAct/BioGRID) [PMID 23602568, 26949739, 30773093, 31024071]; TSC1 (BioGRID) [PMID 28561026, 30773093, 31024071].
DYRK1A interacts with TSC2 (BioGRID) [PMID 30773093, 31024071]; TSPYL2 (IntAct) [PMID 35914814]; TTK (BioGRID) [PMID 31024071]; TXLNA (BioGRID) [PMID 30979931]; U2AF1L4 (BioGRID) [PMID 30979931]; UNC119B (BioGRID) [PMID 30773093]; USP13 (IntAct) [PMID 35914814]; USP32 (IntAct) [PMID 35914814]; USP34 (IntAct) [PMID 35914814]; USP54 (IntAct/BioGRID) [PMID 33961781, 35914814]; USP7 (IntAct/BioGRID) [PMID 30773093, 35914814]; UTRN (BioGRID) [PMID 30979931]; VAPA (BioGRID) [PMID 30773093]; VASP (BioGRID) [PMID 30773093]; VDAC2 (IntAct/BioGRID) [PMID 26949739]; VIRMA (BioGRID) [PMID 29507755]; VLDLR (IntAct) [PMID 35914814]; VPS29 (BioGRID) [PMID 31024071]; VPS54 (IntAct) [PMID 35914814]; WDHD1 (BioGRID) [PMID 30979931]; WDR26 (BioGRID) [PMID 30773093]; WDR47 (BioGRID) [PMID 31024071]; WDR62 (BioGRID) [PMID 31024071]; WDR70 (BioGRID) [PMID 31024071]; WIF1 (IntAct) [PMID 35914814].
DYRK1A interacts with XPO1 (BioGRID) [PMID 26673895]; XPO7 (BioGRID) [PMID 31024071]; XRCC6 (IntAct) [PMID 35914814]; XRN1 (BioGRID) [PMID 29395067, 30773093]; YBX3 (BioGRID) [PMID 30773093]; YWHAB (IntAct/BioGRID/HPRD) [PMID 17229891, 17353931, 30773093, 36931259]; YWHAE (IntAct/BioGRID/HPRD) [PMID 15369779, 30773093, 36931259]; YWHAG (IntAct/BioGRID/HPRD) [PMID 15324660, 17353931, 28514442, 33961781, 35271311, 36931259]; YWHAH (IntAct/BioGRID) [PMID 28514442, 30773093, 33961781, 36931259]; YWHAQ (IntAct/BioGRID) [PMID 36931259]; ZBTB11 (IntAct) [PMID 35914814]; ZFP36 (BioGRID) [PMID 29395067]; ZNF365 (IntAct) [PMID 35914814].